Disease: isolated hyperchlorhidrosis
Species: Drosophila melanogaster
Database: Alliance of Genome Resources disease annotations
Description: A skin disease characterized by excessive loss of salt in sweat resulting in low levels of salt in the blood in the absence of other symptoms that has material basis in homozygous or compound heterozygous mutation in the CA12 gene on chromosome 15q22.2.
Identifier: DOID:0111371
Synonyms: CA12-RELATED CONDITION; carbonic anhydrase XII deficiency; HYCHL
Parent terms: is a autosomal recessive disease; is a inherited metabolic disorder; is a Hyperhidrosis
Evidence codes: IEA electronic annotation

Associated genes (6):
- CAH4 (Carbonic anhydrase 4): implicated via orthology, IEA based on CA12 (Hsa)
- CAH16 (Carbonic anhydrase 16): implicated via orthology, IEA based on CA12 (Hsa)
- CAH9 (Carbonic anhydrase 9): implicated via orthology, IEA based on CA12 (Hsa)
- CAH6 (Carbonic anhydrase 6): implicated via orthology, IEA based on CA12 (Hsa)
- CAH7 (Carbonic anhydrase 7): implicated via orthology, IEA based on CA12 (Hsa)
- CAH5 (Carbonic anhydrase 5): implicated via orthology, IEA based on CA12 (Hsa)
